Disease: Heimler syndrome 1
Species: Xenopus laevis
Database: Alliance of Genome Resources disease annotations
Description: A peroxisomal biogenesis disorder that is characterized by sensorineural hearing loss, generalised enamel hypoplasia of the permanent dentition with normal primary dentition, and nail defects and has material basis in homozygous or compound heterozygous mutations in the PEX1 gene on chromosome 7q21.
Identifier: DOID:0080623
Synonyms: bilateral sensorineural hearing loss, enamel hypoplasia and nail defects; Deafness Enamel Hypoplasia Nail Defects; Hearing Loss, Sensorineural, With Enamel Hypoplasia And Nail Defects; Heimler syndrome; HMLR1; PBD1C
Parent terms: is a autosomal recessive disease; is a peroxisomal biogenesis disorder; is a sensorineural hearing loss; is a amelogenesis imperfecta; is a Malformed Nails
Evidence codes: IEA electronic annotation

Associated genes (2):
- pex1.L (peroxisomal biogenesis factor 1 L homeolog): implicated via orthology, IEA based on PEX1 (Hsa)
- pex1.S (peroxisomal biogenesis factor 1 S homeolog): implicated via orthology, IEA based on PEX1 (Hsa)
